# ZNF397 (zinc finger protein 397)

Organism: Homo sapiens
Source: ChEA3 tissue library, retina
Content: genes co-expressed with the factor in samples of this tissue

Co-expressed genes (300):
MBTD1, ZNF532, RPAIN, ZNF558, CEP95, ZNF154, ARK2C, LUC7L3, SMAD4, THOC1, RRN3P1, ZNF559, PARP6, DPY19L3, NOL4, GOLGA6L9, ZNF528, NCBP3, ZMAT1, MSL1, DDX17, CARD8, TM2D3, ZNF781, WSB1,
ZNF559-ZNF177, RBM25, POGZ, PCDH19, PNISR, ARMCX4, LRRC37B, ZNF594, ZKSCAN2, ZNF711, RBM5, MYEF2, ZNF266, YPEL1, ASXL3, UBXN7, LUC7L, ZNF207, GABPB1, SRSF5, CLK1, PIK3C3, ULK2, PAXBP1, ZNF738,
CCP110, NREP, POLI, RFX7, VASH2, KIAA0408, SETD6, ZNF334, ZIC3, DMTF1, PPM1D, MTMR4, SRSF11, RP11-437B10.1, ZNF776, RP5-981L23.2, ZNF605, MED28, ZNF286A, TIA1, ZNF551, OSGEP, NEXMIF, TCP11X2, PAFAH1B1,
DET1, ZNF83, BACH2, SMARCE1, ADAMTS18, TCF12, RP11-266L9.6, SMIM17, WASH5P, SRRM4, RNPC3, TTC14, ARGLU1, TTC3, TTLL9, WDR19, HNRNPA3, SEMA6D, SENP7, TRMT13, NXF2B, RAB11FIP1P1, ZSCAN29, SCN3B, TMEM170A,
KIAA0753, GTF2IP1, SECISBP2, ZNF117, ZNF417, CHRNB4, LRRC28, GSE1, SLC25A36, NBPF12, CECR2, C2CD5, ZNF84, ZNF300, HNRNPDL, CH17-258A22.4, SUPT20H, CDH20, MEX3A, CASC3, KLHL7, DAAM1, BNIP3P9, MSI2, RP11-835E18.4,
ARPIN, TARDBP, IREB2, EPC1, H3-3A, SCML2P2, UHRF2, ICE2, TP53BP1, OGA, PRPF39, ZSCAN2, PIAS1, ANKRD10, ZNF224, ZNF785, EIF4G2, GDPD1, LRRTM2, HNRNPA2B1, RBM6, TMTC2, CNOT6, FNBP1L, ZNF708,
NSD3, RSRC2, SPIN3, ZIK1, MARCHF6, FNBP4, SLC25A27, L3MBTL1, MMD, CXXC4, ELP2, STARD9, BRD7, ZNF550, PHC1, MKS1, CLK4, TMEM121B, DCAF7, ZNF833P, RHBDL3, CCNT2, WDR48, GPM6A, USP49,
MIB1, FAM117B, GTF2IP4, NKD1, SFPQ, ANAPC4, CCDC14, ZKSCAN8, KIDINS220, NKTR, HNRNPH1, DACH1, DNMT3B, FAR2P2, KDM3A, ZNF382, ZNF22, ZNF140, DCTN4, FAM76B, DNAAF9, MUM1, SREK1, NCAM1, RP11-242D8.2,
SF3B1, PTPRZ1, NR2C2, PUM2, ZNF606, NCAN, PRP4K, STMN1, ATAT1, SLC7A3, MPHOSPH8, RAB2B, HERC2P9, UBE2Q2P2, SETD5, RBM8A, DCTN5, ZNF529, DDX39B, SEZ6L, TRIM67, TRIM52, CTDSPL2, TNKS, NINL,
ZNF491, RNF38, HMGN2P15, SYNRG, RBM26, PDE7A, CTC-325H20.7, TRA2A, RCOR3, RBPJ, FBXO11, ZCCHC18, INSM1, OLIG2, CREBZF, USP43, EIF4A2, NUDT11, ERV3-1, MLLT10, ZNF767P, ZNF253, SLC4A8, PHF10, MOB3B,
NOVA2, CENPV, MARCHF8, LINC02210, NES, PNN, SEMA6A, ABCD4, HUNK, TUBE1, MTERF2, SOX4, ZNF43, ZNF846, PRPF3, ZNF627, RIMKLB, MTERF4, MPPED2, UBXN2B, SEPTIN3, CCNG2, PTPRD, SESTD1, AHSA2P,
UPF3A, SH3YL1, ZNF260, ZNF662, CELF1, KMT5B, ZSCAN9, SRSF6, ZBED5, GLCCI1, HNRNPA1, CELF2, FAM13B, ZSWIM5, LMBR1L, VANGL2, TSTD2, GOLGA6L4, CBX1, MAGOH2P, ZBTB26, TCF4, RUFY2, ZNF24, NPIPA1
